# MP:0000547 short limbs

Organism: Mus musculus
Source: Enrichr library MGI Mammalian Phenotype 2017
Set type: genes associated with a phenotype

Genes (87):
- Flnb (filamin, beta)
- Comp (cartilage oligomeric matrix protein)
- Prrx1 (paired related homeobox 1)
- Gas1 (growth arrest specific 1)
- Irf6 (interferon regulatory factor 6)
- Ano6 (anoctamin 6)
- Mmp14 (matrix metallopeptidase 14 (membrane-inserted))
- Foxc1 (forkhead box C1)
- Fos (Fos proto-oncogene, AP-1 transcription factor subunit)
- Col2a1 (collagen, type II, alpha 1)
- Kdf1 (keratinocyte differentiation factor 1)
- Pthlh (parathyroid hormone-like peptide)
- Pds5b (PDS5 cohesin associated factor B)
- Fmn1 (formin 1)
- Acan (aggrecan)
- Chsy1 (chondroitin sulfate synthase 1)
- Ryk (receptor-like tyrosine kinase)
- Ppib (peptidylprolyl isomerase B)
- Sp8 (trans-acting transcription factor 8)
- Runx2 (runt related transcription factor 2)
- Gusb (glucuronidase, beta)
- Xylt1 (xylosyltransferase 1)
- Csf1 (colony stimulating factor 1 (macrophage))
- Gnpat (glyceronephosphate O-acyltransferase)
- Evc (EvC ciliary complex subunit 1)
- Il6st (interleukin 6 signal transducer)
- Pth1r (parathyroid hormone 1 receptor)
- Csgalnact1 (chondroitin sulfate N-acetylgalactosaminyltransferase 1)
- Matn3 (matrilin 3)
- Ripk4 (receptor-interacting serine-threonine kinase 4)
- Twist1 (twist basic helix-loop-helix transcription factor 1)
- Gdf5 (growth differentiation factor 5)
- Rgs10 (regulator of G-protein signalling 10)
- Tnnt3 (troponin T3, skeletal, fast)
- Clcn7 (chloride channel, voltage-sensitive 7)
- Pkdcc (protein kinase domain containing, cytoplasmic)
- Sfn (stratifin)
- Chuk (conserved helix-loop-helix ubiquitous kinase)
- Evx2 (even-skipped homeobox 2)
- Evc2 (EvC ciliary complex subunit 2)
- Trip11 (thyroid hormone receptor interactor 11)
- Sc5d (sterol-C5-desaturase)
- Acp5 (acid phosphatase 5, tartrate resistant)
- Npr2 (natriuretic peptide receptor 2)
- Fgf9 (fibroblast growth factor 9)
- Zbtb16 (zinc finger and BTB domain containing 16)
- Chst11 (carbohydrate sulfotransferase 11)
- Col27a1 (collagen, type XXVII, alpha 1)
- Fgfr3 (fibroblast growth factor receptor 3)
- Zeb1 (zinc finger E-box binding homeobox 1)
- Prkg2 (protein kinase, cGMP-dependent, type II)
- Cyp26b1 (cytochrome P450, family 26, subfamily b, polypeptide 1)
- Prickle1 (prickle planar cell polarity protein 1)
- Ror2 (receptor tyrosine kinase-like orphan receptor 2)
- Phex (phosphate regulating endopeptidase homolog, X-linked)
- Hspg2 (perlecan (heparan sulfate proteoglycan 2))
- Ddr2 (discoidin domain receptor family, member 2)
- Sumf1 (sulfatase modifying factor 1)
- Hoxd12 (homeobox D12)
- Dll3 (delta like canonical Notch ligand 3)
- Satb2 (special AT-rich sequence binding protein 2)
- Kdm6b (KDM1 lysine (K)-specific demethylase 6B)
- Vps25 (vacuolar protein sorting 25)
- Csf1r (colony stimulating factor 1 receptor)
- Atf2 (activating transcription factor 2)
- Lrp6 (low density lipoprotein receptor-related protein 6)
- Creb3l2 (cAMP responsive element binding protein 3-like 2)
- Gli3 (GLI-Kruppel family member GLI3)
- Tnfrsf11a (tumor necrosis factor receptor superfamily, member 11a, NFKB activator)
- Nos3 (nitric oxide synthase 3, endothelial cell)
- Bpnt2 (3'(2'), 5'-bisphosphate nucleotidase 2)
- Thrb (thyroid hormone receptor beta)
- Thra (thyroid hormone receptor alpha)
- Nppc (natriuretic peptide type C)
- Nsdhl (NAD(P) dependent steroid dehydrogenase-like)
- Wnt5a (WNT family member 5A)
- Tshr (thyroid stimulating hormone receptor)
- Ihh (Indian hedgehog)
- Mia3 (MIA SH3 domain ER export factor 3)
- Shh (sonic hedgehog signaling molecule)
- Cdkn1c (cyclin dependent kinase inhibitor 1C)
- Gli2 (GLI-Kruppel family member GLI2)
- Nog (noggin)
- Arsb (arylsulfatase B)
- Cilk1 (ciliogenesis associated kinase 1)
- Slc35d1 (solute carrier family 35 (UDP-glucuronic acid/UDP-N-acetylgalactosamine dual transporter), member D1)
- Pax8 (paired box 8)
